# PD231004

Organism: Homo sapiens
Source: Probes & Drugs

Targets (7):
- ALDH1A1 (aldehyde dehydrogenase 1 family member A1): biochemical pActivity 4.95
- KDM4E (lysine demethylase 4E): biochemical pActivity 5.55
- PTPN11 (protein tyrosine phosphatase non-receptor type 11): biochemical pActivity 5.5
- L3MBTL1 (L3MBTL histone methyl-lysine binding protein 1): biochemical pActivity 5.4
- HSD17B10 (hydroxysteroid 17-beta dehydrogenase 10): biochemical pActivity 4.5
- HPGD (15-hydroxyprostaglandin dehydrogenase): biochemical pActivity 4.9
- RORC (RAR related orphan receptor C): biochemical pActivity 4.7
